Organism: Xenopus laevis
Source: Gene Ontology annotations
Aspect: cellular component
Evidence codes: IEA electronic annotation

Genes annotated directly (1):
- vps16.S: part of, IEA

GO term: CORVET complex
A multimeric protein complex that acts as an endosomal tethering complex (CORVET = class C core vacuole/endosome tethering) by cooperating with Rab GTPases to capture endosomal vesicles and trap them prior to the action of SNAREs; the complex is involved in endo-lysosomal biogenesis and required for transport between endosome and vacuole. The Saccharomyces cerevisiae complex contains Vps8p, Vps3p, Pep5p, Vps16p, Pep3p, and Vps33p.
Identifier: GO:0033263
Parent terms: is a vesicle tethering complex; part of endosome
